Organism: Mus musculus
Source: miEAA, GO Annotations indirect mature

microRNAs (43):
mmu-miR-132-3p, mmu-miR-149-5p, mmu-miR-155-5p, mmu-miR-15a-5p, mmu-miR-15b-5p, mmu-miR-16-5p, mmu-miR-188-5p, mmu-miR-1906, mmu-miR-1907, mmu-miR-194-5p, mmu-miR-195a-5p, mmu-miR-207, mmu-miR-212-3p, mmu-miR-212-5p, mmu-miR-24-3p, mmu-miR-29a-3p, mmu-miR-29b-3p, mmu-miR-29c-3p, mmu-miR-3064-5p, mmu-miR-3085-3p, mmu-miR-3097-3p, mmu-miR-322-5p, mmu-miR-329-3p, mmu-miR-340-5p, mmu-miR-342-3p,
mmu-miR-34b-5p, mmu-miR-362-3p, mmu-miR-362-5p, mmu-miR-370-3p, mmu-miR-377-3p, mmu-miR-466f-3p, mmu-miR-466g, mmu-miR-466i-3p, mmu-miR-466m-3p, mmu-miR-466o-3p, mmu-miR-497a-5p, mmu-miR-503-5p, mmu-miR-666-3p, mmu-miR-710, mmu-miR-717, mmu-miR-7a-5p, mmu-miR-9-5p, mmu-miR-99b-5p

microRNA set: TORC2 complex (GO:0031932)
